# ZNF835 (zinc finger protein 835)

Organism: Homo sapiens
Source: ChEA3, GTEx co-expression library
Content: the 300 genes whose expression follows the factor's most closely across GTEx samples

Co-expressed genes (300):
ZNF285, CBX7, AMIGO1, APBB1, TSPYL3, TMEM240, C3orf18, ZNF781, NBEA, TTC7B, AJM1, SALL2, RAB9B, DTX3, PELI3, ZNF582-DT, ZSCAN26, POU6F1, CLIP3, KLC2, TLE5, ADGRL1, FAXC, NRXN3, ANK2,
VPS45, KLHL22, PRRT2, B4GALNT1, NLGN2, RBFOX2, SOBP, RBFOX3, SPTBN4, KIAA1614, PRRT1, POMGNT2, PPP2R5B, MICAL3, ZNF30, KLC1, H2AZ2, GALNT17, MEGF8, GARNL3, TEF, TMEM25, KCND3, KCTD8, SLC8A2,
FAM131B, SLC45A1, CROCCP3, CRTC1, C14orf132, ABHD14A, RNF112, AMER3, CAMTA1, ELAVL3, ST8SIA1, GNAZ, SYNGR1, EID2B, LINC02693, LZTS3, NRXN2, ZNF549, SCN2B, GPRASP3, STX1B, PAK5, L1CAM, FAM241B, MAGEE2,
PGBD1, UBAP1L, CAMK2B, CKB, CNTNAP1, DYNC1I1, CALM1, STXBP1, NDRG3, THYN1, ROGDI, NDRG4, KCNA2, GPR162, NCAM1-AS1, ENO2, KIAA0408, CNKSR2, TRIM9, WSCD2, BOLA3-DT, LINC01750, NTM, DNAJC27-AS1, RIPPLY2,
PPP1R3F, ZNF382, ADAM11, FAM168B, PURG, SAMD14, SLC12A5, VWC2, TMEM161B-DT, KCTD2, ICA1L, NPTX1, MAPK9, IGSF21, RHBDL1, GNB5, ATP2B2, ZFP2, NUDCD3, CACNG2, PTCHD1, ADD2, IQSEC3, ZNF248, STXBP5L,
FGF9, ZNF517, FXYD6, ADD1, KCTD6, CLASP2, KCNA1, GDI1, REEP2, ANKRD13B, TRIM23, ATP6V1G2, CLVS2, GPRASP1, FRS3, SRRM4, TMEM74, ADAM22, GRIK2, TRIM46, TNRC6C, IRF2BP1, RUNX1T1, POLR3F, SH3GL2,
DPP6, KCNT1, BSN, GPR137C, ACTL6B, KIAA0513, CA10, GABRD, MICU3, TMEM151B, RIMS1, ZNF217, GRM1, RGS11, ZNF25, LINC01772, RIT2, RPS6KL1, ZIM2-AS1, TRIM3, CHST10, ANK3, SLC2A11, ATP2B3, ARHGEF25,
CDH10, ADGRB3, OPCML, CDH22, GRIA4, PCDHGC4, SCRN1, RNF215, COA5, PCDHAC2, PWAR6, SMCR5, PCBP4, HTR5A, PPM1H, PRNP, KCNJ9, PAX6, PTPRR, CDS2, KCNC1, ZBTB4, MAPT, ZC3H12B, ZNF576,
CBX6, GALNT9, ZFP82, GATAD2A, TUBB4A, ABCG4, ZNF540, SRRM3, FBXO44, TAB1, NEUROD2, INPP4A, ZNF542P, DNM1, MTCL2, PTBP3, DISP2, SMIM8, RASGRF1, YPEL4, ZNF302, KCND2, C20orf203, BEND6, PVALEF,
RUSC2, PSD3, DIRAS2, CACNA1B, RTL5, UCK1, SRGAP3, MPP2, CALN1, VSX1, PHYHIP, ZNF74, MYT1, CORO2B, SPTAN1, GABBR1, DNM3, GABRB2, CLSTN1, DAB2IP, APBA2, SHF, SYT3, IGIP, GPR158,
NCAM1, SLC6A7, B4GALNT4, NMNAT2, DGCR5, TMEM132E, SCN2A, FIZ1, FAM168A, ATP6V0E2, ZNF510, CPLX2, ASIC3, BMERB1, SNAP91, USP22, CADM3, MAPK8IP2, PDZD7, NOVA1, MAP3K12, SMIM13, ARL3, ZNF800, MICAL2,
RASGEF1C, FGF17, FAM171A2, MMP24, KCNK9, OIP5-AS1, SV2A, TMEM145, CEND1, MOAP1, SV2B, GRIN2C, BRICD5, KCNJ3, FAM66C, RTN4R, SYT2, SLC26A10P, TRIM67, FRRS1L, SNAP25, TMEM178A, PHEX-AS1, EIF4A1, CAMKK2
